NCI-H650
Homo sapiens, Harmonizome dataset GDSC Cell Line Gene Expression Profiles

disease: bronchioalveolar carci- noma; non-small cell lung cancer (lung primary) (Cell Line Ontology, CLO_0008101)

Set type: cell line
Association: gene-cell line associations by differential expression of gene across cell lines
Measurement: gene expression by microarray

High expression (267):
CAPRIN2, PANX1, KCMF1, CRISP2, BCAP29, LOC650293, ANGPTL4, CCL20, RPGR, DHX16, IL18R1, SBNO1, FBXW11, ZNF354A, SEC14L2, IFNAR1, ANKHD1, CD59, DUSP5, COPS8, ZP4, FDX1, MTHFD2L, PTPN12, EFL1,
MT1M, PCDHB6, PITPNC1, DRAP1, CLCN1, TLR2, CRTAP, TRIP12, TANC2, CDK2AP1, MT1X, MLF1, RDX, PDHA1, TAF7, NDUFS4, FAM90A1, STRAP, MMP9, PEX5, ZPR1, EIF5B, KDR, MT1H, FBXO28,
MMP1, CSF3, ARCN1, ZNF274, STYK1, ZNF197, MTMR12, FOXJ2, MTNR1B, BBS10, ETF1, RPP21, FLOT1, RAI14, MT1G, RAB13, CYFIP1, NUMB, METTL5, ATG7, CXCL5, TNIP1, APLP2, PINK1, ZNF614,
ARL6IP4, LOC642236, ESM1, MT1F, PF4, IL1R1, BET1, PAPOLB, HARS2, MT1E, MON1B, ZMYM6, EIF2B1, SNTA1, SRPK1, KLF6, HABP4, ELK3, CSNK2A2, TMED2, CES1P1, CMAS, ROBO3, IL13RA2, TMSB10,
MAGEB2, KMT5A, PPP1R13L, KLHL18, ERGIC2, EMG1, ADAMTS9, HK1, PARD3, GLMN, CCDC91, VRK2, IFT52, ABI2, ADAM30, GSTO1, TNIP3, OTUD4, AQP8, AGPAT5, HEBP1, PTPN11, TONSL, TRIM52, AOC2,
FLT1, GFM1, LRP10, LORICRIN, METTL9, TTC33, PHKA1, AOC3, PCDHGA3, RECQL, USP29, SETD3, WDR37, AMELY, GTF2H4, RELA, AQP2, GHR, KLHL7, FBXO38, CPSF6, CUL2, KLF11, RYR1, UBE2D2,
SERPINB2, MT2A, OPRD1, NCK2, AOX1, GDF5, RAP2C, PFDN5, TBK1, MARCO, PER1, PNRC1, NEDD4, SAA1, SCN2B, FKBP15, SH3GLB1, DDX41, CD163, CCDC85B, VAC14, C3AR1, TNP1, MKRN2, ITSN2,
HRG, TNFSF15, NUDT21, MCL1, NCKAP1, IPPK, EREG, PRR13, OLAH, ADRA1B, UBE2E1, TNXB, CIDEA, KCNG2, AGMAT, ABCG4, MAP4K4, CUL5, HIVEP2, GOLT1B, ADAM21, PPP1R11, PIGL, PRKAA1, CHMP2A,
GADD45B, PHF1, NLRP3, ASB1, CRX, CTNNA1, SMURF2, DGCR6L, YARS2, CASP4, RABGEF1, PHC2, NPC1, MAP2K1, KHNYN, MAGEB3, DUSP1, MYO1B, GAGE3, LILRA6, STEAP1, CYP11B1, SNRNP35, PCDHA10, ZHX3,
UCP1, NMT1, MFGE8, TFPI2, YBX3, PCDHB13, GNG11, OPTN, GAGE7, ITGA10, SERPING1, TGM3, HPCAL1, NYX, PCDH12, QTMAN, HBZ, GFPT2, IDI1, DUS4L, MMP10, SMTN, ANKRD26, BRDT, ASAP2,
SOHLH2, BCAR3, TUT7, FBXO24, LAMA2, TAOK3, TSC22D3, DNM1L, AHNAK, SSTR3, COG5, KPNA3, GYS2, LRRC23, NECAP1, OGFOD2, MTMR3

Low expression (203):
PIP5K1A, APH1A, MED18, FOLR1, ZNF652, ADSS2, CREB3, TROAP, FKSG49, GNL3L, NAPA, CASP2, PKMYT1, KANK1, PSMF1, CHAF1A, IFNA8, TBCA, POLR2H, AP2M1, PGPEP1, VPS8, HIRIP3, CIAO3, ZDHHC13,
EIF5A, USP16, KLHL29, FLOT2, SMC1A, PLGLA, RECQL4, CLN3, ALG3, TFAM, IDH3B, SYNPO2, RFC5, MAGOH, ELP3, BAX, SNX5, WWOX, PSME3IP1, CDKAL1, RFXANK, TECR, SNRPB, TOR3A, BIRC5,
PTTG3P, MACROH2A1, KIF2C, NUCKS1, PTPRA, PCDH11Y, DNAJA3, HNRNPD, CCDC22, ACTL6A, DCLRE1A, PCLAF, RFC4, ZSCAN31, PIMREG, PRKCE, DNAL4, DLEU1, ATP10A, SLC9A8, DNAJC9, PHACTR4, COPA, PYCR3, E2F8,
MARK2, SUV39H1, MPDU1, TUBGCP3, TRA2B, SHMT2, IPO8, MRPS34, TSR2, ATXN10, CBX5, AHCYL1, CPA4, NCR2, SH3YL1, NFX1, TXN2, EDC3, OPA1, ZDHHC6, KAT7, DYRK1A, NCOA4, DCTN1, KIF23,
DMXL1, FKRP, UBOX5, CHST8, MYNN, HSD17B10, CSTF1, SMAD5, IFNA14, SNRPA, PIK3C2B, ALPG, ZZZ3, MSRB1, GOSR1, LIMD1, EXOSC2, TMCO1, NDUFB11, CIT, DOK2, ASPM, PTPA, VPS28, RMI1,
LRCH3, GLA, H1-4, DTL, PCMT1, MRPL28, ASCC1, ATAD3A, SRR, PKNOX1, NUBP1, KLHL28, CCNB2, KLHL3, ZWINT, GINS4, MCAT, SLC35A2, B4GALT3, PRRG2, TRAF3IP3, RBM8A, WEE1, GPD2, CCNB1,
NUSAP1, NDUFA13, ARHGAP35, POLE3, CORT, GATC, CRYZL1, SHCBP1, TBX19, PHC3, TRA2A, BARD1, CENPM, TTC12, TIMM50, FXR1, THADA, GPATCH4, PCNT, POLE, ATF6B, HIBADH, GLUL, TSGA10, DDX39A,
COX6A2, CDCA3, SEPHS2, EXTL3, GTF2H3, TGS1, BACH2, UBE2C, TMEM106C, THOP1, SIRT7, RFC2, KDM6A, RNF167, ITGB3BP, NINJ1, ELP6, KRABD4, CDCA8, GABARAP, DVL3, PHGDH, COG7, KLK5, SSNA1,
GPNMB, COMMD4, SMC4
